# tetraamelia syndrome 1

Organism: Homo sapiens
Source: Alliance of Genome Resources disease annotations
Evidence codes: IAGP association of genotype and phenotype

A tetraamelia syndrome characterized by complete limb agenesis without defects of scapulae or clavicles that has material basis in homozygous or compound heterozygous mutation in WNT3 on chromosome 17q21.31-q21.32.

Associated genes (1):
- WNT3 (Wnt family member 3): implicated, IAGP

Identifier: DOID:0112192
Synonyms: TETAMS1; Tetra-Amelia Autosomal Recessive; Tetraamelia, Autosomal Recessive; tetra-amelia syndrome 1; tetraamelia syndrome, autosomal recessive; WNT3-RELATED CONDITION
Parent terms: is a autosomal recessive disease; is a tetraamelia syndrome
